Set: Congenital Thrombotic Thrombocytopenic Purpura
Species: Homo sapiens
Database: Enrichr library DisGeNET
Set type: genes associated with a disease
Resource: https://www.disgenet.org

Genes (14):
ADAMTS13, CACNA1S, CFH, F3, HLA-DRB1, RBM45, SH3BP4, SLC3A2, TFPI, THBD, THBS1, TNS3, VWF, ZFP36
